# NH-6

Organism: Homo sapiens
Source: Enrichr library DepMap WG CRISPR Screens Broad CellLines 2019
Set type: genes whose CRISPR knockout reduces the fitness of a cancer cell line
Resource: https://depmap.org/

Genes (449):
ABCA5, ABCD4, ABT1, ACAP1, ACBD4, ACOX1, ACTL7A, ADGRA2, ADGRD1, AIP, AKR1B10, ALKBH6, ANKRD40, ANKRD7, AP5B1, ARID1B, ARID3C, ARMC3, ARSB, ASF1A, ATAD5, ATG101, ATG4D, ATL3, ATXN2L,
AVEN, AZIN2, B3GAT2, B3GNT2, BAD, BAG4, BBLN, BBS9, BET1L, BHLHA15, BICDL2, BLOC1S4, BRAT1, BRD8, BSG, BTBD18, C11orf91, C12orf76, C16orf46, C17orf58, C19orf25, C22orf15, C6orf15, CAMKK2, CAMSAP2,
CAPN9, CAPNS1, CARD8, CASC3, CATSPER3, CATSPERG, CBY1, CCDC137, CCDC180, CCR5, CDC14B, CDCA3, CDK2AP1, CELF2, CENPBD1P, CEP135, CEP78, CFAP97D1, CHCHD7, CHLSN, CHRNA5, CIMIP2A, CLEC4A, CLIC6, CLIP3,
CLPB, CLTB, CNTROB, COIL, COQ10A, CPAMD8, CPNE2, CRAMP1, CRAT, CSH2, CSPG4, CUL4A, CYB561, CYBA, CYP27B1, CYP2C18, DAPP1, DAXX, DBN1, DCAF15, DCPS, DCXR, DEFB131A, DERL2, DESI1,
DGCR2, DIABLO, DIS3L, DLG5, DLX5, DNAI3, DNAJA1, DNAJB6, DNAJC2, DNAJC5, DND1, DNPEP, DOCK6, DOK2, DPP8, DPPA3, DRAM2, DRC5, DROSHA, DUOXA2, DUS3L, DUSP12, EAF1, ECHDC1, EED,
EEF1A2, EFNA4, EHBP1L1, ELAPOR1, ELOF1, ENAH, ENDOG, EPS8L3, ERP27, ESCO2, FAM110D, FAM162B, FAM186A, FAM229A, FANCC, FANCF, FAT4, FBXL14, FDX2, FETUB, FKBP8, FN3KRP, FPGS, FRG1, FRG2C,
FZD10, GABPB1, GADD45GIP1, GALNTL5, GCH1, GDF11, GGTLC1, GLRB, GLRX3, GNG13, GNPDA2, GNPNAT1, GOLGA6L10, GPAM, GPATCH1, GPBP1, GPR137, GPX8, GRAMD1B, GSC2, GTF3C3, GTSE1, H1-3, H2BC10, H2BC15,
H4C5, HAO2, HAPLN2, HAX1, HBP1, HCN3, HDLBP, HEXIM1, HMGN1, HNF1A, HNRNPA1L2, HSD17B4, HSP90AA1, HSP90AB1, HSPA1B, IFT70A, IGFL2, IL18BP, IL20RA, IL4, INO80C, INPP4B, IRAK1BP1, ISYNA1, ITGA5,
ITM2B, JPH4, JTB, KAT7, KCNA10, KCNC4, KIAA1191, KIF3C, KIF9, KIFBP, KLHL26, KLK10, KMT2A, KRAS, KRT18, LACTB, LAP3, LCE1E, LDB1, LDHAL6A, LEFTY1, LEMD2, LEPR, LIN54, LIN7C,
LINC01619, LINC02875, LINC03041, LNX1, LRRC25, LRRC3B, LSM10, LTBP3, LUC7L2, MACC1, MAP1LC3B, MBD4, MCRS1, MDC1, MDM2, MDP1, MGA, MGAT2, MGLL, MIB1, MICOS13, MIP, MLLT6, MMP25, MOSMO,
MPZL1, MRPL1, MRPL24, MTF2, MTRF1L, MYBPHL, MYCBPAP, MYG1, MYH7, MYL9, NACC1, NAP1L4, NAPRT, NAV1, NCS1, NDUFA9, NDUFAF6, NDUFB2, NDUFB9, NDUFS3, NEIL1, NGB, NGFR, NME1, NOXA1,
NSD2, NUDT8, NUFIP1, OGFOD1, OGFR, OR2A1, OR2A4, OR2B11, OR6X1, OR7G3, OR8A1, OXA1L, PALM, PAQR8, PCDHGA6, PCNX3, PCOLCE, PDE6B, PDGFRL, PDK2, PGBDF, PHC2, PHKG1, PIAS1, PIGB,
PIK3C2A, PKDCC, PLA2G4F, PLA2G6, PLEKHG4B, PNISR, PODXL2, POLR3G, PPIAL4D, PPM1D, PPP3R2, PRAMEF5, PRDX5, PRKCSH, PRMT7, PRPF40B, PRRG4, PRSS50, PRXL2C, PSORS1C2, PTTG1, PYCR1, PYGL, PYHIN1, RAB2B,
RAB6C, RAD1, RALA, RAP2A, RBFOX3, RBM15, RBM38, RBM5, RBX1, RFC1, RFPL4A, RNF103, RNF31, RPIA, RPL26L1, RUSC1, RXRB, S100A1, SCAF4, SCNN1B, SCRN2, SCYL1, SFR1, SGCE, SGPP1,
SH2B1, SH2D4B, SH3RF2, SIVA1, SLC12A9, SLC17A6, SLC22A25, SLC25A18, SLC25A19, SLC27A1, SLC2A1, SLC30A9, SLC34A1, SLC35A1, SLC35E4, SLC35G5, SMAGP, SMARCA5, SMG8, SMPD3, SMUG1, SNCAIP, SOCS2, SOCS3, SOS1,
SPATA32, SPATA46, SPICE1, SREBF1, STEAP3, STRA13, STXBP1, SUPT20H, SV2A, SVIP, SYNC, SYNGR1, TAF6L, TAMALIN, TAP1, TCERG1L, TCIM, TDP2, TIPRL, TLX1NB, TM7SF2, TM9SF4, TMEM107, TMEM127, TMEM177,
TMEM215, TMEM259, TMEM97, TPPP, TRAPPC2L, TRIM29, TRIM39, TRIM54, TRIP12, TRNAU1AP, TSC22D2, TSSK6, TTLL11, TTN, TUB, TUBA3D, TVP23A, UBE2E3, UBE2G2, UBN1, UBQLN1, UCHL3, UHRF2, UPF3A, UTP6,
VPS52, WDR45B, WDR62, WDR83OS, WDR86, WDSUB1, XKR4, XYLT2, ZDHHC16, ZDHHC4, ZFP36L1, ZKSCAN1, ZNF106, ZNF132, ZNF174, ZNF226, ZNF229, ZNF24, ZNF469, ZNF552, ZNF618, ZNF680, ZNF689, ZNF778
